Transcription factor: NCOA2 (nuclear receptor coactivator 2)
Species: Homo sapiens
Database: ChEA3 tissue library, hematopoietic
Content: genes co-expressed with the factor in samples of this tissue

Co-expressed genes (300):
RP11-317F20.2, SAPCD2P4, KDM7A, ZNF337, ATP6V1E2, MIX23P1, SESN1, ERP27, RP11-316K19.3, RP1-28C20.1, TATDN2P1, RP11-760D2.4, CDRT15P10, PGAM3P, GLUD1P2, RP11-281J9.1, SLN, UTP3, BP-2171C21.4, SNRK, AC005017.2, GS1-594A7.5, AP000769.1, AC010184.1, ZNF91,
AC004019.10, AP000866.1, USP30, SMAD1, WNK1, RP3-405J10.2, TMPRSS11D, FIP1L1, AC079807.1, TSPAN33, KMT2D, RP11-137P24.5, ROCK1, RP11-496H1.1, CYTH3, CETN4P, RP11-208G20.3, RP4-800G7.3, RP11-895M11.2, SMIM45, NMBR, KCTD9P5, UTRN, ABCC11, MTRNR2L8,
PRRC2C, H3-3B, ANO7L1, TMPPE, HECTD4, RP11-379K17.2, RBM39, CDC14A, VPS13D, RAB5IF, KRT18P41, HSD17B4, RP11-274B21.1, CASP3P1, MED13, AIG1P1, AC007906.1, CLCP1, TPRX1P1, EFR3A, EPB41, RAPGEF2, KRT18P35, OR5G3, CEACAM7,
ATP1B3P1, RP11-811O14.1, YPEL5P3, REXO2, ATP11B, B3GNT2P1, LRRC4, HSFY2, OGFRL1, NUP210P2, RP11-1324A7.2, AC090955.5, UBR4, SMCHD1, TRBJ1-2, DMXL1, RPL31P58, CHEK2P4, SEC63, ZNF746, AC104698.2, MED13L, ARFGEF2, SLC8B1, USH2A,
SLC25A37, H3C11, UBE2FP3, RP1-137F1.3, DYRK3, WDR26, CDKN1B, NUTM2B, HIPK1, TRAJ46, RP11-536C10.26, BACH2, RP1-34B20.19, GSK3B, DYRK1A, RANBP2, PGAM1P11, H2BC18, RP11-250H24.6, SMG1P2, TBC1D23, HECA, RP3-341D10.1, ADIPOR1, SP1,
MGAM, PICALM, GNAS, KPLCE, HAPSTR1, WDFY3, MYCBP2, WASHC2C, XRN1, RP11-356M17.1, OSBPL8, CHD7, PRRC2B, MAN2A1, KCNH8, C1DP5, ERO1B, C2orf42, NDUFB5P2, RP11-272L13.4, LDC1P, ERMAP, RP11-493L12.6, ZBTB44, SLC6A2,
GSTM3, TAX1BP1, DDX4, ZNF160, LRRK2, H2AC16, PTPRC, CHMP4BP1, SPTA1, CHD2, RP11-1G11.2, KLHL29, SMG1, H2BC7, DSPP, SLC22A15, GTF2I, EIF2AK3, DYSF, VPS13C, AFF1, MTMR10, CHEK2P5, H2BC10, H2AC13,
SLURP1, MTRNR2L6, PATL1, ARGFXP1, RP11-435P24.2, RP11-317B17.4, IGLV3-2, SPTAN1, FOXO3, PPM1B, H2BC5, PLXNC1, KLHL11, RNF19B, HUS1B, DDX17, TMEM18, TCP11L2, TAPT1, RP4-545C24.5, MBNL1, H2AC20, AC073464.7, RAB33B, HELZ,
TET3, IQGAP1, TRAJ45, AP1G1, RPL10P5, GLI2, AC112220.2, IGHVIII-47-1, MRPL37P1, RP11-296O14.2, H1-3, OR7E108P, H2AC7, TRAJ47, CPEB4, ZEB2, OR1J2, CR1, RPSAP2, MARCKSL1P1, LPIN2, AGO2, FAM53B, RP11-629O1.3, KHNYN,
H2AC18, PANK3, PLCG2, PI4KAP2, RP11-153F5.3, KRT8P46, BTG2, PREX1, H3C7, ZNF182, VPS13B, SSH2, TENT2, RAG1, RP11-149F8.3, SPTBN1, LLNLF-176F2.1, PDE4D, ADGRE3, PTPRJ, UHMK1, H3-3A, H2AC14, ABHD5, H2BC17,
AP000648.6, BLTP1, H2AC21, RP11-5P22.1, H1-4, AZIN1, TMEM131L, PPM1A, AL031601.4, ESYT2, MBNL3, RP1-179N16.3, RP11-392O18.2, INTS6, OFD1P17, PTK2B, LYN, RIMBP3C, WASH5P, ARG1, GOLGA6B, ITGAM, H2BC3, GRIN3A, H2AC15,
MYO5A, CYBB, KAT6A, H2BC4, NFAT5, PTPN12, RPL7AP10, H2BC21, NCF2, H3C3, RP11-179H18.5, MACF1, E2F7, H4C11, RAD21, H2BC9, MUC6, SMG1P1, SRSF5, YAF2, APOL2, TRAM1, ATG2B, FBXO30, ARFGEF1
